# oxotremorine-M CTD 00001937

Organism: Homo sapiens
Source: Enrichr library DSigDB
Set type: genes related to a drug: targets, kinase assay hits, perturbation signatures and literature links
Resource: http://tanlab.ucdenver.edu/DSigDB/DSigDBv1.0/

Genes (13):
- PXN (paxillin)
- EHMT2 (euchromatic histone lysine methyltransferase 2)
- FOS (Fos proto-oncogene, AP-1 transcription factor subunit)
- CHRM2 (cholinergic receptor muscarinic 2)
- BCAR1 (BCAR1 scaffold protein, Cas family member)
- CHRM1 (cholinergic receptor muscarinic 1)
- CYP2D6 (cytochrome P450 family 2 subfamily D member 6 (gene/pseudogene))
- PTK2 (protein tyrosine kinase 2)
- CHRM5 (cholinergic receptor muscarinic 5)
- TRHR (thyrotropin releasing hormone receptor)
- ERAP1 (endoplasmic reticulum aminopeptidase 1)
- CHRM4 (cholinergic receptor muscarinic 4)
- CHRM3 (cholinergic receptor muscarinic 3)
